# equatorial cell cortex

Organism: Homo sapiens
Source: Gene Ontology annotations
Aspect: cellular component
Evidence codes: IDA direct assay

The region of the cell cortex in a mitotically dividing cell that flanks the central spindle and corresponds to the site of actomyosin ring formation that results in cleavage furrow formation and ingression.

Genes annotated directly (1):
- ARHGAP19 (Rho GTPase activating protein 19): located in, IDA (exists during cleavage furrow ingression) PMID:24259668

Identifier: GO:1990753
Parent terms: is a cell cortex region; part of cell division site
